C zone
Homo sapiens, Enrichr library Jensen COMPARTMENTS

Set type: proteins located in a subcellular compartment
Resource: http://compartments.jensenlab.org/

Genes (15):
ABCB1, CUL3, EMP3, FHL1, FHL2, HBE1, IBSP, MYBPC1, MYBPC2, MYBPC3, MYBPH, MYC, TCOF1, TTN, USF2
